microRNA set: GOLGA4
Species: Homo sapiens
Database: miEAA, NPInter mature

microRNAs (145):
hsa-miR-26a-1-3p, hsa-miR-139-3p, hsa-miR-761, hsa-miR-338-3p, hsa-miR-193a-3p, hsa-miR-34b-3p, hsa-miR-629-3p, hsa-miR-199a-3p, hsa-miR-205-3p, hsa-miR-511-5p, hsa-miR-144-3p, hsa-miR-507, hsa-miR-7-1-3p, hsa-miR-1255b-5p, hsa-miR-664a-3p, hsa-miR-590-3p, hsa-miR-22-3p, hsa-miR-3167, hsa-miR-3153, hsa-miR-654-3p, hsa-miR-600, hsa-miR-181a-2-3p, hsa-miR-1264, hsa-miR-4255, hsa-miR-30b-3p,
hsa-miR-18b-3p, hsa-miR-4272, hsa-miR-223-3p, hsa-miR-1290, hsa-miR-200c-3p, hsa-miR-193b-3p, hsa-miR-425-3p, hsa-miR-33a-3p, hsa-miR-548x-3p, hsa-miR-21-3p, hsa-miR-92b-3p, hsa-miR-186-3p, hsa-miR-432-3p, hsa-miR-30c-1-3p, hsa-miR-649, hsa-miR-876-3p, hsa-miR-3129-5p, hsa-miR-582-3p, hsa-miR-373-3p, hsa-miR-4293, hsa-miR-4252, hsa-miR-1278, hsa-miR-374b-3p, hsa-miR-557, hsa-miR-3074-3p,
hsa-miR-448, hsa-miR-153-3p, hsa-miR-371a-3p, hsa-miR-105-3p, hsa-miR-30d-3p, hsa-miR-32-3p, hsa-miR-548a-3p, hsa-miR-214-3p, hsa-miR-3122, hsa-miR-550a-3p, hsa-miR-27b-3p, hsa-miR-3163, hsa-miR-1255a, hsa-miR-548f-3p, hsa-miR-130a-3p, hsa-miR-187-3p, hsa-miR-551b-3p, hsa-miR-30a-3p, hsa-miR-490-3p, hsa-miR-936, hsa-miR-302a-3p, hsa-miR-657, hsa-miR-302b-3p, hsa-miR-302d-3p, hsa-miR-513a-3p,
hsa-miR-924, hsa-miR-363-3p, hsa-miR-92a-1-5p, hsa-miR-412-3p, hsa-miR-616-3p, hsa-miR-519e-3p, hsa-miR-618, hsa-miR-548m, hsa-miR-383-5p, hsa-miR-1246, hsa-miR-7-2-3p, hsa-miR-3171, hsa-miR-323b-3p, hsa-miR-513b-5p, hsa-miR-548p, hsa-miR-143-3p, hsa-miR-25-3p, hsa-miR-769-3p, hsa-miR-27a-3p, hsa-miR-202-3p, hsa-miR-155-3p, hsa-miR-548c-3p, hsa-miR-1236-3p, hsa-miR-136-3p, hsa-miR-944,
hsa-miR-411-3p, hsa-miR-889-3p, hsa-miR-4330, hsa-miR-548e-3p, hsa-miR-222-3p, hsa-miR-98-5p, hsa-miR-935, hsa-miR-505-3p, hsa-miR-583, hsa-miR-421, hsa-miR-26a-2-3p, hsa-miR-4275, hsa-miR-488-3p, hsa-miR-380-3p, hsa-miR-379-3p, hsa-miR-125b-2-3p, hsa-miR-30e-3p, hsa-miR-515-3p, hsa-miR-367-3p, hsa-miR-589-3p, hsa-miR-4291, hsa-miR-137-3p, hsa-miR-1244, hsa-miR-1294, hsa-miR-605-5p,
hsa-miR-3134, hsa-miR-450b-3p, hsa-miR-3133, hsa-miR-142-3p, hsa-miR-361-3p, hsa-miR-633, hsa-miR-374a-3p, hsa-miR-95-3p, hsa-miR-3166, hsa-miR-4301, hsa-miR-2115-3p, hsa-miR-485-3p, hsa-miR-888-3p, hsa-miR-2116-3p, hsa-miR-199b-3p, hsa-miR-576-3p, hsa-miR-1272, hsa-miR-1305, hsa-miR-545-3p, hsa-miR-101-3p
